Organism: Homo sapiens
Source: Enrichr library DepMap WG CRISPR Screens Sanger CellLines 2019
Set type: genes whose CRISPR knockout reduces the fitness of a cancer cell line
Resource: https://depmap.org/

Genes (357):
ACACA, ACIN1, ACO2, ACTR8, ADAR, ADHFE1, AK4, ANAPC15, ANLN, AP3M1, ARHGAP29, ARID2, ARMC10, ARNT, ASIC1, ASPM, ATG9A, ATP23, ATP5F1B, ATP5ME, ATP5PB, ATP5PD, ATP5PO, AZIN1, B3GNT2,
BAG4, BAP1, BCAP29, BCS1L, BIRC6, BRD7, BRPF1, BTAF1, BTF3L4, CA5A, CAB39, CAND1, CCAR1, CCDC107, CCDC174, CCDC51, CCNB1, CCNE1, CCNL1, CD46, CD86, CDK12, CDK2, CELSR2, CENATAC,
CENPT, CEP192, CFL1, CFLAR, CHCHD1, CHCHD2, CHD8, CHMP5, CMC1, CNOT2, COA5, COQ4, COX20, COX4I1, COX5B, COX6B1, COX7C, COX8A, COXFA4, CSDE1, CSK, CWC25, CXADR, CYCS, DCAF4L1,
DCP2, DDX11, DEFB103B, DEFB105B, DEFB106B, DMAC2, DNAJC9, DNM1L, DRD5, DROSHA, EDC4, EIF3H, EIF4G2, EIF4H, ELP5, ELP6, ENDOG, EPCAM, ERBB2, ERBB3, ERGIC2, ESCO2, EXTL3, FAAP24, FAM204A,
FAM91A1, FANCD2, FANCI, FANCM, FBXW7, FDX1, FMC1-LUC7L2, FOXM1, FRG2C, FUBP1, FZR1, GABARAP, GEMIN2, GLRX3, GLRX5, GMNN, GNA13, GOLT1B, GPR61, GPX4, H2AC12, H2AC25, H2AZ1, H3C11, H3C4,
H3C8, H4C11, HEXIM1, HGS, HIKESHI, HK2, HMGB3, HPCAL1, HSCB, HUS1, HUWE1, IFNA5, IGLON5, INTS12, IPO7, IREB2, ISCA1, ISCA2, ISG15, IST1, ISY1-RAB43, KANSL1, KATNB1, KCNJ9, KEAP1,
KIAA2013, KIDINS220, KIF20A, KIF22, KRT86, KRTAP12-4, LCE2B, LEMD3, LENG8, LIN54, LMNB1, LSM10, MAP1LC3B, MCPH1, MED1, MED19, MED29, METAP1, METTL17, MICB, MIS18BP1, MMS19, MRPL10, MRPL16, MRPL17,
MRPL21, MRPL24, MRPL28, MRPL37, MRPL38, MRPL4, MRPL41, MRPL43, MRPL44, MRPL45, MRPL49, MRPL54, MRPL55, MRPS11, MRPS16, MRPS17, MRPS18A, MRPS2, MRPS22, MRPS25, MRPS26, MRPS31, MRPS33, MRPS34, MRPS35,
MRPS5, MT1B, MTERF3, MTPAP, MTRF1L, MYL12A, NAA30, NACA, NAMPT, NCKAP5L, NDUFA1, NDUFA10, NDUFA11, NDUFA13, NDUFA6, NDUFA8, NDUFA9, NDUFAF1, NDUFAF2, NDUFAF4, NDUFB10, NDUFB2, NDUFB4, NDUFB6, NDUFB7,
NDUFB8, NDUFC2, NDUFS2, NDUFS5, NDUFS8, NDUFV1, NEFM, NELFE, NFRKB, NFU1, NOSIP, NSRP1, NUMA1, OTUD5, OXA1L, PAF1, PARD3, PDCD5, PDSS1, PHF23, PIGY, PNISR, POLE3, POLE4, POLR2M,
POLRMT, POTEE, POU5F1, PPME1, PPP1R15B, PPP4R2, PRAMEF22, PRKRA, PRPF39, PRRC2A, PRRC2C, PSG2, PSMD8, PTCD3, PTMS, PYURF, RAB10, RAB1A, RAD51B, RAD9A, RANBP9, RAP1B, RASA4B, RELA, RFC1,
RGPD2, RNF103-CHMP3, RNF11, RNF168, RNF4, ROMO1, RPAIN, RPS19BP1, RRAGA, RTEL1, RTN4IP1, SART1, SCARF1, SFR1, SKP2, SLC25A28, SLC25A38, SLC25A5, SLC25A51, SLC2A1, SLC30A9, SLC33A1, SMURF2, SNRPC, SOD2,
SOX17, SPAG5, SRP72, STAT1, SVBP, SYVN1, TAF13, TAFAZZIN, TBL1XR1, TCERG1, TFAM, TGIF1, TLK2, TM2D1, TRAF2, TRAIP, TRAPPC13, TRIM49, TRMT10C, TRNAU1AP, TUBB4B, TUBG2, UBA6, UBE2H, UBE2N,
UBE2S, UQCRC1, UQCRQ, USP1, USP18, USP8, VARS2, VCX2, VDAC3, VPS37A, VPS4A, VPS4B, WDR26, WDR48, WDR7, WWTR1, XAGE3, XPR1, XRCC4, XRN1, YARS2, YEATS4, YPEL5, YWHAZ, YY1,
ZFC3H1, ZMAT2, ZMAT5, ZNF141, ZNF285, ZNF431, ZNF443

Gene set: UWB1.289
